Therapeutic Target Database, clinical trial target

Drugs by highest clinical status
Phase 2: UCB-11056 (modulator)


Target: cAMP formation (cAMP form)
